Organism: Homo sapiens
Source: Harmonizome dataset ENCODE Transcription Factor Binding Site Profiles (part 2 of 2)
Set type: transcription factor binding site profile
Association: gene-transcription factor binding site profile associations by binding of transcription factor near transcription start site of gene in cell line
Measurement: transcription factor DNA-binding by ChIP-seq

Genes, continued:
SAT1, CPEB3, APOL2, TRIR, ATP6V1G2, ZNF843, SDC1, ODAD1, RAC3, NWD2, UCKL1, CIART, CBX6, ZCCHC18, FSTL4, CILP, CCER1, STAM2, ATP5F1D, C20orf203, MIR22, MIR4505, MAP2K1, DFFB, KCNS3,
HOXC10, TNFRSF13C, ELL, DUSP5, ZNF544, DAD1, ATM, FIBCD1, MYO1H, ELOF1, GUCY1A2, TLR6, OTUD3, TERC, TMEM267, SULT1A2, SNORA84, PPARD, SAMD10, C12orf71, SMIM12, ADSL, LRRC10B, SMAD4, DLX2,
SCRN2, PLEC, TBC1D8, AP3M2, BZW1, TCERG1, SNORD124, NUP205, FHOD3, CYP1B1, NLRX1, THAP11, LOC646938, ZC3H12C, ACTL10, KHNYN, TCF7L1, FAM225B, MIR4801, PKHD1, PXK, MED11, MIR26A1, KIRREL3-AS3, HSD3B7,
TMEM82, CLTB, CCDC42, KCNA7, HPD, FRG1BP, MARCHF3, TSEN54, MIR3130-1, DET1, EVI5L, SIGLECL1, DOCK3, MND1, CAMK2D, PCDHB11, SMAGP, PROKR1, MS4A15, ACTL6A, RPL18A, PRMT2IP, TONSL, ZNF763, ADSS2,
MIR4323, CSHL1, CORIN, RPS3A, STBD1, FKBP11, GABPB2, RCAN2, VPS35L, CLDN1, RUFY4, ADRA2B, C1orf115, THEM6, AKAP8L, DRD1, DEFB121, CERCAM, SDHC, PCDHB6, STK32B, FHIP2A, HROB, PCDH15, LEMD1,
NIPAL3, FBXL19-AS1, FAM241B, STUM, THBD, RNF141, CASKIN2, IL36R, TSPAN6, LSG1, OXR1, SOCS1, PCNX1, GBX1, DPYSL5, ACOT11, CYP20A1, C1QL4, DUSP11, COG8, CCDC43, RHOF, INSRR, NTMT1, MATN4,
DHX8, TNFRSF14, WFDC10A, TNNT2, NDE1, ZNF185, ANKRD63, TLCD3B, C1RL, MTFR1, PRIM2, SNAPC5, NOG, RHOT2, GRN, DHRS13, PTPRE, GRK2, PSTK, LOC648987, MARCKSL1, GNAT1, SNHG7, PLK1, ELF3,
CCN2, C3orf18, NKD2, RND2, SNORD54, CCDC124, BAG3, MORN5, RHOG, HAS2, IFNB1, KISS1R, REXO1, RINT1, ORC1, CDC7, MIR1260B, CCDC83, SLC25A45, REPS1, KCTD8, MIR143, SLC35B1, MUCL1, TMEM106C,
KLF1, SAXO4, ZNF20, TEKT4, FAR1, OIP5, SRSF9, MAN2A1, SPATA2L, CAPN1, RAN, OCRL, OS9, PXYLP1, C12orf56, ELL2, TMPRSS9, SDF2L1, RPP40, GFER, ARHGEF12, MIF, GPN3, LOC730668, FAM221A,
NME2, DDX11L2, TDP1, TP53I3, TMBIM1, UBE3D, MLLT10P1, RNF146, PGAM1, ELN, CGRRF1, MRPL11, MEGF10, RCCD1, USP43, UTP3, H1-10, GCG, PAK6, TMBIM6, C12orf57, NEDD4L, CPZ, LOC100130987, GATAD1,
CPNE8, DMAC2, ATL1, FKBP7, DRC8, DDX6, ANTXR1, POC1B-GALNT4, P3H2, RNF207, ALDH1A2, ANKRD13B, PPFIBP2, DDX46, COBLL1, REX1BD, NAE1, TRAPPC3, CMTM3, ASNSD1, H3-3A, ALCAM, TFEB, TUBGCP2, SCAF11,
PRICKLE1, TPH2, HAPLN1, SYNPO2, KRTAP5-8, PAX5, NAA20, DDX47, STAB2, ITFG2, SORL1, TNFAIP8L2-SCNM1, SFRP4, LOC100507577, FBXO7, DLX3, KCNJ6, XDH, LYL1, SMYD5, LOC100132111, YME1L1, CENPS, TM7SF2, PNPLA4,
EPPIN, CHRNE, ZNF607, CLCN3, GATAD2B, CCZ1, MRPL41, MAP1LC3C, ZBTB39, ANKRD36B, MIR193A, TCAF1, FMC1, GJC3, STX16, AJM1, MORF4L2, ELOVL7, CMKLR1, GLRA2, CFAP210, TAFA3, MEF2D, SLC7A6, ATP6V1D,
B4GALNT1, MYO1F, IPO13, MUC1, MAT2B, KLHDC2, ZNF778, VCL, VTA1, MIR589, LGI4, HOOK2, LINC02908, ZSWIM7, HDDC3, CRH, CDH1, KIAA1549L, P2RY13, COX15, PCDHB12, ANKRD17, DOCK5, CDH24, UNC5CL,
DGAT2, EPHA6, LZTS2, IL6, PPIL4, GALNT10, MICAL2, MPC1, FLT3LG, FADS1, MIR100HG, MRPL17, SMIM3, IGSF9, HS3ST3B1, SATL1, NOP10, MIR184, DTWD2, H1-10-AS1, OR11G2, ZNF786, UNC13D, BTBD17, CCDC90B,
PDIA6, YPEL2, GORASP2, RNF24, MIR3130-2, ZNF706, RASGRP1, SELENON, ASCL2, WDR70, CELF1, OTOP2, NR2F1, ELK4, INTS8, SEC14L1, TH, PHOSPHO2-KLHL23, FYB2, WDR97, PHOSPHO2, DACT1, INPP1, PSMC4, TOMM20L,
MTF1, APOA1, LOC283335, ESYT1, ABHD14B, ZNF503-AS2, DUSP10, LOC90784, RPL10A, ICAM1, HBEGF, RP9P, PCDHGA5, MDP1, CA2, BTN2A3P, RMDN1, WDR18, SLC6A17, DAZAP1, KCNV1, MAP6D1, AQR, LKAAEAR1, CUL5,
GLTPD2, GGTA1P, SLC26A5, MIR1243, CSF3, C8G, CSPP1, FAM50B, NPPA-AS1, TENT5A, SHBG, ADAM17, NFE2L2, INTS15, DCTN1, KIF26B, PTK6, CD300LB, RRH, MIR19A, LOC100288181, DDAH1, NEU1, LCTL, SLITRK5,
PCDHB13, MIR1252, OR4S1, TCFL5, ABT1, FIGLA, TPMT, CLGN, TTLL1, FGFR4, SLC25A51, FAM167B, LOC440117, TRIL, NGDN, MIR3189, HAPLN2, QDPR, PHLDA2, DIPK1A, GUSBP4, EHD1, TRAF6, TTYH2, FAM227B,
ZNF703, RNF216P1, MYO1D, CBLN2, KRT82, OR2B11, EML3, NDUFB10, AGT, MZT2A, MED23, LMO1, MTX1, LINC01963, HES3, CEBPB, ANKRD20A5P, ROM1, MROH8, MIR4514, TFAP4, MAP3K4, PDK2, GSS, IDE,
NOTUM, NCR2, POLR1F, RNF150, ZNF425, ATP6V0CP3, PGLYRP2, ADRA1D, PRDM16, ZDHHC8BP, TLN2, IL1RAP, CARMIL1, TMTC2, GALNT16, KIAA1217, ADISSP, PCDHB3, NPBWR1, INSR, MRGPRX4, PREP, MIR3613, SOST, SLC61A1,
MRPL42, YTHDF2, DHRS4L1, SNRPC, YTHDF1, LOC63930, BCAS4, NME1-NME2, AGFG1, SNORD36C, SUDS3, OR4K2, RPL32, ZZZ3, PIGV, ELOA2, TRPC3, MIR4536-1, H2AC21, SEMA5B, MIR4500HG, TNFRSF12A, FXR2, SRRM3, METAP1,
U2AF2, C6orf89, LOC100128076, STAT6, U2AF1, VPS13D, SF3A2, ATP6V0E2, DMRT2, BIVM, TARS3, ABCB10, GCH1, RICTOR, KCNK15, POU2F3, FUT9, IRF9, ISCA2, THBS1, GLIPR1L2, MED12L, GDPD2, CDK14, RPP25L,
SH3GL3, KEL, NHLRC1, LURAP1L, KCND2, MINPP1, FRMD3, DMTN, EPHA1, ZBTB45, AHCYL1, SLC27A5, ESRRA, LOC730101, TMCC2, MLF2, CALB2, GNA14, ZCCHC9, SNORA13, LMBRD1, VPS18, COL1A1, KLHDC9, AGMAT,
TFAP2C, ZNF700, CFAP77, SLC22A11, FAM216A, SELL, H2AC25, CAPN13, INKA2, KMT2D, TRPC4AP, GRIK4, ZNF25, BASP1, MIR646HG, LIMK2, NOL11, OXTR, CATSPERD, ARSA, IRGQ, HS1BP3, ARRB1, TIPARP, ZC3H7A,
UQCRC1, ST8SIA1, EGFEM1P, IGBP1, MET, CCDC71L, AAMDC, SALL4, PLEKHG1, LPA, MIR18A, PXDNL, PHKG1, AQP7, IGSF11, RBM19, PATZ1, CALCB, MTMR6, GPR156, FLVCR2, VTRNA1-2, RRM2, PARL, MIR3155A,
NFKBIL1, PXN, SMIM45, TBX10, ARPC3, LONP1, GRAMD1C, ZNF384, RELT, WFDC9, TEX261, MIR1908, LOC727896, CEP95, SLC52A3, CFAP299, MIR3913-1, GDPD5, MIR3074, GRK5, HDAC10, FOXA3, EFCAB10, PDGFRL, FSCB,
GALNT12, TRIB1, SLC38A10, MORC2-AS1, L3HYPDH, ASGR1, LINC01621, SLC5A10, ZFP62, DDX11L10, FJX1, CADM1, EDN1, NSFL1C, MAFB, EFCAB11, CRELD1, CDIPT, APLN, LDHC, DENR, BASP1-AS1, TAF6L, LINC01550, STIM1,
FAM167A, HDLBP, PTHLH, NFATC4, PCOTH, HSD17B10, ZNF554, EIF1B, DAGLA, METTL5, FLJ36777, ATF1, ZNF584, LOC100268168, YDJC, TMEM167B, PRSS22, NCKAP1, TEX26, EPDR1, ZNF440, NCOA2, ZNF684, KCNA2, ALG10,
TFE3, BRD8, BICDL3P, ARV1, NPC2, CYP51A1, ATN1, CYB5R1, ZFP64, GH2, CCNF, PTMA, C19orf12, PCDH12, EPGN, FITM2, ZNF219, DLEC1, NOL4L, MRGPRG, GJD3, OLFML3, ZNF511, D2HGDH, CFTR,
LYN, DEAF1, PRDM9, ULK3, ZFYVE9, PCDHB10, GPR149, SNHG20, BBS10, RNF152, ABCA17P, KIF20A, ALKBH8, DNM2, RPP14, TIPE2, SEC31B, STK3, INTS1, LOC100507140, PSCA, EOGT, C9orf40, RPL10, MIR1915,
MAP3K5, UCHL3, ASB6, NDUFA8, SAMD4B, CLEC11A, TMEM92, KITLG, CEP43, FNDC5, FLRT3, NDUFAF4, EPB41L4A-AS1, NRG2, METTL21A, DNLZ, TDRD5, MORN3, AKR1B15, CALHM5, PPP1R9A, SGCE, BICD2, POU2AF3, WFDC2,
RAB33B, TPGS1, NETO2, CDK9, SNORA71D, KIF14, SLC43A2, AGO1, IFT27, CBX4, MELTF, UBE2Q2P1, ATG16L2, SLIT3, ABCA2, LINC00612, MRPL4, TTC31, GPR37L1, MIR29A, SCAF8, LSS, FMNL3, LENEP, DYNC1LI2,
ECE2, ZMYND10, TCTN3, SORCS2, SLC9A4, SLC27A4, SRP9, PSMC3IP, PHLDB1, LOC100499194, SCGB1C1, ROR1, CADPS2, GGNBP1, EGFLAM, PCDHGA3, HEBP2, UBE2G1, MAPK9, CASP8, CENPO, TMCC3, CKB, LLGL2, PSMB4,
IBA57, OMA1, IRAK2, CARMIL2, PMPCB, STAU2, THUMPD1, DPAGT1, NFKBIA, ZNF804A, FAM177B, TPTE2P6, BLID, NUDCD3, ELAPOR2, TMEM192, NSMCE4A, SNX10, LINC02389, ABHD4, ASF1A, C1S, HMSD, SPNS1, NCBP2,
FNDC8, CCDC69, ANKRD18DP, ZFX, MYOM3, RASGEF1B, DOP1A, RAD51L3-RFFL, LOXL1, PRAC2, SLC35F1, VNN1, NOL9, BRI3BP, MIR126, LOC100287042, ACTL9, ADRA1B, NEMF, RIGI, DACT3, ERMN, YOD1, GPRC5B, MAF,
CTSO, ABHD14A-ACY1, MPV17, DOK2, BIRC2, ABR, GON7, ARK2N, SLC44A1, KCNN2, ST6GALNAC2, SNTG1, ZW10, CHAF1A, COXFA4L3, SCGB2A1, SLC37A4, PLEKHA6, SPO11, A2ML1, CGNL1, RPIA, TMEM200B, FAM111A, PAFAH2,
ZAR1L, MYO1B, CCDC149, CHCHD10, B3GLCT, VSX1, GRIN3B, ARHGEF40, STEAP2, KRTAP5-5, DTL, YARS2, GFI1B, DOCK6, DNTTIP1, LAMC1, DDX5, RRAGA, GINM1, HIGD1C, PCDHGA1, MIR449C, MIR638, SLC39A8, BCL2L14,
ANXA2P2, SUFU, ZDHHC13, PEX7, ZNF114, CCDC88C, MIR3684, REV1, CRYZ, INSYN2B, TLL2, ZNF438, LOC256880, MMP11, GFM1, CBL, SYCP2, SUOX, PPIF, LTBP1, MRPL38, OC90, DEPTOR, PSG6, SLC60A2,
MINDY1, ARMC5, CTTNBP2NL, NAP1L6P, MIR4439, DIPK2A, CAPN7, COX7B, RPS17, PPRC1, SDK1, CD300LG, LHFPL7, MTFP1, KLHL12, TYW3, FAM89B, LRRC4C, TRAPPC2L, CST9, COMMD7, NUDT8, CDON, LOC100507373, MYL9,
MCIDAS, HAS3, TMC5, FEM1A, PRMT3, BCL11B, NRTN, ERC2, IAH1, LETM2, GNPTAB, EPPIN-WFDC6, NABP2, SEC61A2, ATF7IP, RPL11, DNAAF3, PCDHA8, PLXNC1, DEFB132, CLTA, RUSC1-AS1, THAP10, FMOD, LPIN3,
F13B, MTFR1L, GINS4, MATCAP1, JKAMP, ANKAR, RSPH6A, PNPLA7, GOLT1A, TMOD4, SRXN1, TRPV2, MRGPRG-AS1, DNAAF2, POLR3H, SPHK1, SCN8A, NXPH3, NCAM2, IFT22, FGF18, EXOSC8, NPAT, PRSS27, GYS1,
ARFGAP2, BECN1, LOC100132356, RIN1, MRPS34, C3orf36, PGBD2, ABCA3, ABTB2, MMP16, DIRC3, SPRYD4, KCNQ3, CCL1, POC1B, DAPK2, LRRTM4, CIB2, PKN3, CCR10, ARL8B, KCNE1, LOC283731, ADNP, SPDL1,
USP22, RASSF5, DAAM1, TMPO, LINC01600, TGFA, RIMS1, EHBP1L1, SPG11, CIZ1, CFLAR-AS1, TMEM158, H2AX, NPC1, MCM10, BMP1, LOC100505658, NECAP2, FAM156A, LOC344967, FXN, MAPT, SMCO4, ADIRF, NMUR1,
CDC40, RNF224, PAPPA, TNS2, APBA1, KAT2B, VPS4A, AMZ1, GSG1L, FAM151B, COPZ1, ACHE, SNRPD2, HAUS7, DALRD3, SLC12A9, FGFBP3, AJAP1, FFAR1, LINC00475, DYRK3, SNRPE, MIS18BP1, ABCA1, SETBP1,
FAF2, LOC730102, EEIG2, TMEM170A, ERP27, SLC30A5, EMP2, SRCIN1, ABI1, TREX1, NOL7, DMRTA1, ENC1, PCDHB17P, CD80, PXDN, UIMC1, CYP27B1, LOC729609, SLC25A22, FSIP2, UBE2T, TAF1C, PRSS50, CLIP1,
COG2, ARHGEF17, RPS4X, ENKD1, RILP, OR2A14, ABLIM3, ADAMTS19, XKR9, SPEF2, CFAP276, CRBN, CNTNAP4, SNAPC4, ARMC12, TOR2A, ZC3H10, KCNG3, IFNG, POLQ, MIR541, PIK3CA, MRPL34, NR2F2, SMYD3,
VBP1, CCDC80, FBXO32, CNEP1R1, DOCK8-AS1, HEPACAM2, TTC21B, SLC18A1, SYS1-DBNDD2, RAB2B, CCL27, WNT11, GALT, PARM1, YJU2, CAMTA2, GSTA4, NAA50, RASL11A, SBDS, DENND4B, PRLR, FUCA2, DNAJC11, RBM10,
RP9, CCDC85A, ATG101, STEAP1B, PGCKA1, NOP53, LINC00482, PSMD11, PRSS48, MIR141, IL12A, GLIPR1L1, TRAM1, TMEM65, PCDHA13, SLC11A2, SCGB2A2, NDUFAF3, P2RY2, CEBPD, TMEM230, NUDT3, TMEM31, FOXD2, EPB41L5,
PCDHA12, PTGR1, ATG16L1, PRKAA1, RNASE7, HEXIM1, DLL3, MELTF-AS1, KCTD15, PCDHGA7, PADI6, TMEM185B, EP400, ADAMTSL5, PSORS1C2, POLI, ALAD, DNAJB2, GADD45G, ANKRD18A, RGMB, SLC17A5, STARD10, AZGP1P1, ANKRD31,
DTWD1, SH3RF3, TSFM, PPP1CB, PRPF38A, ART4, TAFA2, L2HGDH, SLC14A1, ORC2, HNF1A-AS1, USP2, ADORA2B, DYNLL1, PCGEM1, NIPAL1, COL1A2, CIAO3, F5, SIAH2, NOB1, TMEM80, RIPOR3, UNK, CC2D2B,
MIR375, PCDHGA8, QTRT1, LOC100652770, KRT8P41, MYCL, ITGA9, SOCS3, LOC285847, ERMP1, EME2, LPGAT1, TRIM13, PARP6, KYNU, PLA2G4D, ANTKMT, CADPS, ACBD4, PPM1F, FKBP10, NEK1, GARIN1A, ADAMTS16, NDUFB6,
BRAP, TRIP10, KPTN, ZNF34, ADAP1, MIR4262, MYLK4, RTCB, B4GALT7, OXT, CMPK2, CASP7, MYC, ACTR1A, PSD3, RUVBL2, CUX1, CCDC144A, H2AZ2, PACS1, SH3GLB2, STXBP3, CENPS-CORT, TMEM102, DPH1,
EPCIP-AS1, SEPTIN7, MAPK3, COL26A1, FUT8, NDUFB7, ZDHHC8, CCDC97, JUP, MIR4712, ITGA8, HECTD1, PRDM1, GSE1, MYL12A, NDUFV1, SETD7, MIR3925, EOMES, PPL, NSUN4, GDPD1, RCVRN, ENOSF1, SCARNA16,
WNT2B, PELO, KCNF1, EPB41L4B, HINT3, MYOCD, AADAT, AAA1, MAGIX, CEMIP2, MTMR9, GNAS, CCDC6, GGT7, ARL4A, ALKBH1, POLM, SMPDL3A, MAPK1IP1L, TRRAP, GH1, ULBP3, ISLR2, CHCHD5, IGSF22,
RTN4, EIF3G, CD22, PLCB1, COL22A1, SCO2, CLEC12B, HTR7, DGCR6, MIR1322, PIGZ, KCNJ11, PCDHB7, TGFB3, COL9A2, LGR6, TSKS, GRM8, LOC150776, GRB2, SEMA6B, MAP3K13, CHD1L, TYRO3, MORC4,
ITPK1, PTPRF, COX14, DEK, SNORA6, TTLL11, POLR3B, WDR89, ADAMTSL2, CCBE1, POLR2H, DNM1, PCDHAC1, AVPR1A, RHOC, ANKRD2, PES1, MASTL, EXT2, HIC1, TAF7, SLIRP-OT1, AGO2, AP1B1P1, MARVELD2,
JADE1, SLC18B1, POLR2D, PPP5C, ZNF767P, MGAT5B, KATNBL1, TYSND1, FLNA, CCPG1, KIAA1671, LOC100505478, NHEJ1, MIR1245B, RPS7P5, FANCF, NPPC, IRX6, IGF1R, LOC284837, EPOR, GYG1, PDZD9, ADAMTS7, TFAM,
BTBD18, HUNK, M6PR, GOT2, MIR4664, MGRN1, TINF2, AP2A2, CTCFL, VIT, ZNRF2, PLPP6, ATP1B3, ACKR3, DRD3, KLHDC10, MIR708, RFPL3, PCOLCE, DHRS4-AS1, HTR1A, ESR1, MIR20A, POLR1G, TMEM260,
ASAP2, MIR3155B, LINC00518, ZNF417, ADPRS, CITED4, COMMD2, MIF4GD, SNAI1, RSAD1, MACF1, LIMD1, ACTB, SLC13A5, TMEM221, GULP1, LRP10, UBXN1, SCN2A, SKIL, SPACDR, HGFAC, LOC100128531, NR6A1, RHCG,
MAN1A1, FRG1, BRS3, ATG13, EID2B, EDN2, MLLT11, CPNE4, TOX4, CEBPE, MIR4531, CFP, TMEM109, LINC01011, PCP4, RPRML, TMEM184A, LOC100505549, ANKRD39, ZNF268, NCKIPSD, MIR3913-2, SNRPD1, RGS10, LOC284294,
MIR4253, AVIL, LXN, SENP3, WAPL, ALKBH2, HSD17B6, SLC6A4, CNTNAP1, NKX2-1, DUSP23, WDR41, PCBP2, ZNF250, CCDC178, NPTX1, PCDHGB5, CILK1, ATXN3, PTBP3, CSMD3, C1QBP, MBOAT4, ARHGAP4, HCRTR1,
CDC26, SPRR2A, HES1, DNAH7, HNRNPUL1, PPM1G, LOC253044, CD58, PDRG1, KDM1B, PRPF40B, ZNF212, ADORA1, SYT12, DBNDD1, FAM201A, SLCO3A1, TTC9B, STK10, GALNS, ACVR1C, LMOD3, HS3ST5, CDK3, ERI2,
ASIC1, RPS14, SVIP, UBL7, SNORD83A, CCDC144CP, LOC653486, MUCL3, MUS81, LACTB2, LOC284632, TMEM272, PRPF4, ARHGAP29, IFFO1, MACC1, NXN, SLC22A4, RNF39, SYNM, CDK5RAP1, ZNF383, MOB3B, LOC644838, SMARCC2,
RASGEF1C, FCHO2, LENG9, PLCB3, C16orf86, HINT2, KCNT1, SPOCK1, H19, RNF215, MIR4683, PCDHA7, TAMM41, POM121L2, ARMCX6, TNR, TAF10, RAB32, MYO7A, CA11, CNIH1, HOXB5, UTP23, FRA10AC1

Gene set: CTCF_MCF-7_hg19_1
